Tyrphostin AG 879
Homo sapiens, DSigDB

Evidence: ChEMBL activity

Targets (14):
- HIF1A (hypoxia inducible factor 1 subunit alpha): Potency 631.0 nM
- MPHOSPH8 (M-phase phosphoprotein 8): Potency 11220.2 nM
- TSHR (thyroid stimulating hormone receptor): Potency 3162.3 nM
- THPO (thrombopoietin): Potency 10000.0 nM
- CYP3A4 (cytochrome P450 family 3 subfamily A member 4): AC50 3981.07 nM; Potency 3981.1 nM
- CYP1A2 (cytochrome P450 family 1 subfamily A member 2): AC50 12589.2 nM
- CBX1 (chromobox 1): Potency 11220.2 nM
- HSD17B10 (hydroxysteroid 17-beta dehydrogenase 10): Potency 12589.3 nM
- ALOX15B (arachidonate 15-lipoxygenase type B): Potency 12589.3 nM
- EHMT2 (euchromatic histone lysine methyltransferase 2): Potency 28183.8 nM
- ALDH1A1 (aldehyde dehydrogenase 1 family member A1): Potency 2818.4 nM
- GMNN (geminin DNA replication inhibitor): Potency 3162.3 nM
- CYP2C9 (cytochrome P450 family 2 subfamily C member 9): AC50 100.0 nM; Potency 100.0 nM
- CYP2C19 (cytochrome P450 family 2 subfamily C member 19): AC50 10000.0 nM; Potency 10000.0 nM
